laminin-523 trimer
Sus scrofa, Gene Ontology annotations

A laminin complex composed of alpha5, beta2 and gamma3 polypeptide chains.

Identifier: GO:1990340
Synonyms: laminin-15 complex; laminin-523
Parent terms: is a laminin trimer
Aspect: cellular component
Evidence codes: IEA electronic annotation

Genes annotated directly (2):
- LAMA5 (laminin subunit alpha 5): part of, IEA
- LAMC3 (laminin subunit gamma 3): part of, IEA
